Organism: Saccharomyces cerevisiae S288C
Source: Saccharomyces Genome Database phenotype annotations

Genes whose perturbation gives this phenotype (1):
- TEF2 (translation elongation factor EF-1 alpha): null, classical genetics PMID:28911200; reduction of function, classical genetics PMID:28911200

Phenotype: resistance to chemicals: absent (sirolimus)
Parent terms: is a resistance to chemicals: absent
